lysinuric protein intolerance
Drosophila melanogaster, Alliance of Genome Resources disease annotations

An amino acid metabolic disorder characterized by the body's inability to effectively break down lysine, arginine and ornithine and by renal hyperdiaminoaciduria, especially lysinuria, and by impaired formation of urea with hyperammonemia after protein ingestion. It has material basis in homozygous or compound heterozygous mutation in the amino acid transporter gene SLC7A7 on chromosome 14q11.

Identifier: DOID:0060439
Synonyms: dibasic amino aciduria II; Hyperdibasic Aminoaciduria; LPI; LPI - Lysinuric Protein Intolerance; SLC7A7-related condition
Parent terms: is a amino acid metabolic disorder
Evidence codes: IEA electronic annotation

Associated genes (1):
- CG1607 (uncharacterized protein): implicated via orthology, IEA based on SLC7A7 (Hsa), Slc7a7 (Mmu), slc7a7 (Dre)
